Organism: Homo sapiens
Source: Harmonizome dataset GO Molecular Function Annotations 2015
Set type: molecular function

Genes (52):
EZH1, CARM1, SUV39H1, ASH1L, EZH2, WDR5, SMYD3, PRMT2, PRMT6, SETD3, PRDM7, KMT2A, KMT2D, FBL, SETD1B, KMT2B, MEN1, EED, RBBP5, SETD2, SMYD2, SETD1A, PRMT7, KMT2C, PRMT1,
KMT2E, DOT1L, ASH2L, PRMT8, SUV39H2, EHMT1, KMT5A, PRDM2, NSD2, PRMT3, KMT5C, SUZ12, NSD1, SMYD1, KMT5B, PRDM8, SETDB2, SETDB1, SETD7, EHMT2, PRMT5, WDR82, PRDM9, NSD3, PRDM6,
CXXC1, SETMAR

Gene set: histone methyltransferase activity
Catalysis of the reaction: S-adenosyl-L-methionine + histone = S-adenosyl-L-homocysteine + methyl-histone. Histone methylation generally occurs on either an arginine or lysine residue. (Gene Ontology, GO_0042054)
Link: http://amigo.geneontology.org/amigo/term/GO:0042054
